# cholesterol transport (GO:0030301)

Organism: Caenorhabditis elegans
Source: WormEnrichr library Coexpression Predicted GO Biological Process 2018
Set type: genes predicted for the term from their co-expression with genes already linked to it

Genes (200):
Y116A8C.24, F26A1.3, rnh-1.1, ttbk-8.2, spe-12, mctp-1, F35C11.3, mps-3, F23C8.8, acdh-8, T25B9.4, pck-3, ZK354.6, abt-1, aqp-3, anp-1, W01B6.5, Y69E1A.3, F37A4.5, C28A5.6, catp-4, snf-7, C35E7.10, spe-15, C56G2.5,
snf-5, W03G9.5, spe-6, F26A1.4, fog-3, cdc-25.4, T15B12.2, Y43C5B.2, C14A4.13, spe-19, ZK507.1, W06F12.3, twk-37, F33D11.7, tag-314, acl-13, ttbk-2.2, gsp-4, C08F8.6, Y71F9AL.2, K09E4.1, frk-1, cyn-2, C55C3.4, T05C12.1,
C27D6.11, C27A7.5, uggt-2, cpb-1, T21G5.1, snf-9, F59A3.8, C03C10.2, gsp-3, C50F4.10, W02B12.12, T06C10.3, cbs-2, wht-8, dhhc-12, K07A3.3, F25F2.1, kin-35, C33F10.12, W03A5.1, Y52D5A.2, tag-344, T05A7.6, R10D12.10, abt-5,
T05F1.8, D2024.1, nape-2, C09D4.3, elo-8, wht-6, ZK970.8, B0207.7, wht-5, F23C8.7, alg-3, ant-1.4, clp-3, clp-6, ZC581.7, B0218.5, C06A8.6, Y65B4A.9, C27D8.1, snf-10, ZK354.2, F21F3.2, tag-191, F59A6.4, Y38H8A.4,
F36H12.9, kmo-2, gskl-2, C28F5.4, F38E1.3, Y106G6E.1, spe-17, alg-4, C49C8.1, hcp-2, cnnm-5, scrm-5, rpn-6.2, F57B9.8, msp-77, F53C3.1, hecw-1, glo-4, ant-1.3, C05C12.1, T11F8.4, spe-5, spe-41, cyc-2.2, nkb-2,
glna-3, K11C4.1, cpb-2, B0524.2, ttbk-8.1, mib-1, elo-7, fer-1, C25A8.5, Y69F12A.1, Y92H12A.2, C10G11.8, M7.7, Y39G8C.2, C56A3.8, his-70, wht-4, F22B3.8, spe-4, Y106G6D.4, F32B4.2, ect-2, tat-3, T25B9.5, cysl-4,
marc-2, C02G6.2, cnnm-4, ttbk-2.1, F56F4.3, R11E3.1, T09B4.7, K06H7.8, ZC581.2, C55B7.10, R05H5.4, M05D6.1, ZK622.1, spe-55, F26E4.5, hsp-4, msp-38, snf-2, spe-21, C14C10.1, D2045.5, kin-5, T19D12.5, ZK666.8, spe-10,
ZK1251.3, fis-1, R13H9.6, ncr-2, kin-24, scrm-7, scrm-6, gcy-2, spe-8, kin-26, gcy-12, tag-329, Y47G6A.13, ZK945.8, C18H7.4, C34B2.3, K09B11.5, kin-21, H05L14.1, marc-1, kin-14, scrm-8, sulp-6, ZK507.3, F41G3.5
